STARD8 (Homo sapiens): relations recorded in MSigDB transcription factor motif sets

STARD8 has its expression controlled by ATP12A; ELF2; JUN; MAZ; TP53.